Set: Round Head MP:0030245
Species: Mus musculus
Database: Enrichr library MGI Mammalian Phenotype Level 4 2024
Set type: genes associated with a phenotype
Resource: http://www.informatics.jax.org/

Genes (11):
Fgfr3, Eml1, Slc10a7, Mmp14, Csgalnact1, Braf, Ltbp3, Rit1, Tmem94, Bpnt2, Npr2
